Organism: Mus musculus
Source: MSigDB 2026.2.Mm, GO biological process

Members (6):
- Adcy10 (adenylate cyclase 10)
- Adra1b (adrenergic receptor, alpha 1b)
- Hmgb1 (high mobility group box 1)
- Phka1 (phosphorylase kinase alpha 1)
- Phkb (phosphorylase kinase beta)
- Phkg2 (phosphorylase kinase, gamma 2 (testis))

Gene set: GOBP_POSITIVE_REGULATION_OF_GLYCOGEN_CATABOLIC_PROCESS
positive regulation of glycogen catabolic process
Exact source: GO:0045819
